Kinase: EIF2AK1 (eukaryotic translation initiation factor 2 alpha kinase 1)
Species: Homo sapiens
Database: KEA3, STRING.bind library
Content: physical partners from STRING

Interacting proteins (29):
ATRX, PRKDC, PRPF4, SART1, A1BG-AS1, MTOR, DAW1, PSMD6, NAF1, PRPF31, BOLA2B, DDX20, AP3B1, EIF2S1, EIF2AK3, MFAP1, BOLA2, HARS2, MLST8, HARS1, SMG1, RBM25, EIF2AK2, PRPF6, EAF1,
RBM14, POLD1, EFTUD2, RPTOR
